Walking
Homo sapiens, Harmonizome dataset dbGAP Gene-Trait Associations

Set type: trait
Association: gene-trait associations curated from genetic association studies
Measurement: genetic association by data aggregation from genome-wide association and other genetic association studies

Genes (9):
ARHGAP10, CYYR1, GRID1, TFG, NALF1, TBC1D5, VLDLR-AS1, F13A1, HAPLN1
